# SP1 (Sp1 transcription factor) (part 8 of 9)

Organism: Homo sapiens
Source: GTRD 20.06
Method: at least one ChIP-seq meta-cluster of the factor in the promoter, -1000 to +100 bp from the transcription start site

Bound genes, continued:
ENSG00000273734 NPTN ATG2B ENSG00000265179 KLF2 FBXL15 ARMCX1 SELENOK NCMAP ARIH1 FRMD3 UFL1 UTP3 RABEP2 LRRC47 PRAF2 SLC24A4 FRAT1 LINC02348 CPTP GCKR AC013762.1 INTS10 RHOBTB2 WRAP73
C1QTNF6 CST3 URGCP-MRPS24 PTS COLEC10 RCCD1 TTC36-AS1 NDUFA9 YDJC GJA4 LINC01559 ENSG00000185960 HINT1 LAMP3 ANLN JAM3 TUSC3 FAM86FP SUOX CDC42SE2 TCF23 EIF3E LOC105370764 RAB33B ENSG00000280198
ENSG00000281162 MEX3A MCF2L CCAR2 RASGRP2 KCNIP2 AC009336.2 CYB5R3 ME2 SNRNP200 PRELID1 AC010525.1 DENND4A NAA16 SFRP1 WDFY2 CATSPERQ ZCCHC14 DNAJC9-AS1 RPL13A ENSG00000226942 RNF126P1 ENSG00000232098 RDH10 MTARC2
TGFB3 KIF27 AJUBA IGSF11 ENSG00000231160 WDR74 HFM1 BHLHE23 EPHA1 MIR3681HG ENSG00000124224 BET1L DCLK1 VAMP7 STKLD1 AL122125.1 LOC101929538 SYNDIG1L AKT2 ENSG00000258623 ARK2N AL021578.1 KLHL18 LOC729998 RND3
JAKMIP1 AKNA TBC1D4 AC009118.2 NAXEP1 DNALI1 ANKFY1 ENSG00000254871 DDX51 E2F1 LINC02674 DDX28 RAB18 LMBRD2 ZNF440 KLHDC4 LEFTY1 ZNF230-DT MIR194-2HG NENF JPX TFAP2C HCCS RN7SKP92 ZBTB1
GLUD1P2 ZNF329 AC103564.1 RN7SKP38 SRRM2 AC026770.1 PEBP4-AS1 TRGV3 AIDA S100A2 LINC01513 ADSS2 ECRG4 RRAGD KLHDC1 DET1 ZNF81 MID2 ENSG00000275688 THOC6 ENSG00000248503 ENSG00000267658 ENSG00000227799 SLX9 ENSG00000231675
AC004477.3 GPATCH2L ENSG00000224128 HAPSTR1 ENSG00000260537 LOC100289230 EIF4A1 CNOT6 LINC00602 AL160408.3 TASL IFNAR1 ENSG00000236936 NTSR2 ZNF524 RIIAD1 C2CD4B SLC60A2-DT AC007114.2 HSPA5P1 ZNF652 AC109462.2 EPB41L2 MIR6767 CA3
GAS7 TOR1AIP2 AC016722.1 MAP2K3 STAG3L4 SCYL1 MTMR12 FTSJ3 PLPP2 CHMP2B CDAN1 TNIK ENSG00000233673 ENSG00000273433 AGO4 PDCD6IP AC008443.4 TESK2 PKHD1L1 RAB9B GON7 ENSG00000237438 PRR5 TRAJ49 TSPAN4
MRPS22 ENSG00000269741 ZNF286A ATXN7L3-AS1 STYK1 SALL4P1 STX19 GAB2 ANKK1 ENSG00000235338 COSMOC AC100830.2 MIR4769 STXBP4 ATOH8 PCNX1 LOC400347 CACNG2 RNVU1-34 MIR106AHG LOC105371789 COL15A1 ENSG00000260469 KANSL2 ENSG00000237419
GATC ENSG00000225992 CCNJL ZSCAN16 PPP2R3B ENSG00000265008 VTRNA2-1 RAPGEF4-AS1 GLB1L3 FAM133A SIRAL2 TEKT2 HSD17B1 TOMM20L ENSG00000254455 GCDH AC002511.1 ENSG00000100101 NT5DC1 HDHD3 MLLT1 ENSG00000225693 TMX4 SURF4 GABRA2
PLCD4 AP001453.1 ENSG00000232104 C10orf90 RBM11P1 ENSG00000259595 TFDP1 SLC3A2 AC145207.2 UBE2Q2P6 PRDX5 AC113398.2 ENSG00000234460 KLC1 ALDH1A3-AS1 RNU6-373P ENOX1 COL27A1 AKTIP URB2 ENSG00000280187 ACOT1 RALBP1P1 STOX1 RGMB-AS1
PLSCR3 PRKCZ ITGBL1 ENSG00000213999 C16orf89 ENSG00000236648 ZNF74 TMPRSS9 CTF1 LINC01231 PKP1 DUSP2 ENSG00000272657 DBX2 MARCHF10-AS1 RBMS3-AS3 TMEM88 EIF1B XIST ENSG00000243694 DDOST AL135905.1 ENSG00000279686 LRRC38 UTP20
CFAP36 SMAP1 MIB2 AC010201.1 AC027088.1 RNU1-24P PITPNM1 DNAH17 BAALC FTSJ1 LINC01169 CCDC110 PPP1R14C AL121890.5 C11orf86 RNU6-1068P RNVU1-31 LOC102724159 ZNF518B ENSG00000280116 C1orf56 SELENOI RPS3 CSAG4 VSNL1
USP14 LCN10 C1QTNF1 ENSG00000279908 FARSA-AS1 ENSG00000271309 ATP2C2 CASP3 SDF2L1 MIR3929 CARD10 POLR2K PDIK1L RAB3GAP1 EIF2S2 FAM32A ARHGEF7-AS2 RN7SKP192 LINC02392 DHX9 VBP1 NUP93 CCS TMEM185A RNF150
ENSG00000235200 DES ILKAP FXYD5 MAGEF1 NCAPH2 SLBP RTEL1 RALYL ADAM17 FAHD2B ZNF579 ENSG00000278388 PLEK2 LOC124901165 ENSG00000237517 ZCCHC12 RTL6 ENSG00000273009 ANAPC5 ZNF473 MESTIT1 OTX2-AS1 AL359921.2 ENSG00000213149
ALDH1L1 CEP83-DT ENSG00000280326 TRIM56 NOB1 EPHA3 IFT22 TAMM41 AJ239318.1 ERCC5 PLEKHA1 ENSG00000274197 PRSS53 RUVBL1-AS1 SFR1 LOC105370947 Z73495.1 PET100 LOC107985876 AHDC1 ENSG00000274114 LINC01029 ENSG00000262141 AP003555.2 AC022509.3
PDZD7 ENSG00000273217 ENSG00000250656 ENSG00000229291 AC114956.1 LRRTM4 AC106886.3 RNU7-182P ENSG00000280248 AC136475.4 LMO2 ENSG00000241859 GSPT2 CHCHD4 CCZ1P1 LINC01910 ZNF302 RNA5SP493 WNT16 LOC101929609 MRPL33 CDK14 EIF3J ENSG00000283445 AP001107.3
AC243571.2 ENSG00000256083 PDGFC AC005537.1 ZBTB10 TMEM39B FCRLA SLAIN2 PPCS BASP1 NGFR PTPN22 FAM99A MIR1245B SNORD37 LYPLA2 LOC100421116 MLLT3 AGO1 AMMECR1L EPS8 TXLNA ENSG00000279767 ENSG00000228175 TENT5A
KCNH6 STRN3 NDST2 OR8B6P AC007384.1 DLL3 AC099567.1 LINC02729 MAGI2-AS3 HIF1A PNMA8B CCT3 PTPN6 LINC02026 GRIN2D AC104521.1 ETHE1 CHLSN PPM1F ENSG00000218672 ACD HMGN4 METTL25B SLC22A14 AC002456.1
ENSG00000260450 C3orf85 ENSG00000241889 KRTAP2-3 RTN4RL2 AC008507.2 SLC30A9 AC011498.6 ALDH3A1 MGAT5 LAG3 LOX ENSG00000254067 DICER1 BNIP2 MTDHP3 MRPL46 MYL10 VSTM2A ENSG00000264527 AP000785.1 SLC7A6OS CYB561D2 ENSG00000230339 TMEM43
VSIG8 MRC2 LURAP1L KCNIP1-OT1 CSK KIN MYO5B SF3A3 DLL4 PPP1R26-AS1 C6orf47 LINC01605 ELK4 ENSG00000264058 ACAP1 ENSG00000238094 TMEM123 AC010976.1 RPP21 FAR2 SNX32 AL034349.1 NKX1-2 RPA1 MRO
C1D SNTB2 SRFBP1 RECQL5 WWP2 GIGYF2 NEK2-DT ATP2B1-AS1 SKA1 LOC115308161 ENSG00000241383 R3HDM2-DT INSYN2B RBM7 ENSG00000258290 HIP1 SLC7A11-AS1 AL691432.2 PIGQ POMGNT2 ENSG00000267740 GLIS2-AS1 ENSG00000227397 HDGFL2 ENSG00000229390
CSH2 RAD54B FUT5 SOX9-AS1 LDHC LINC02124 ENSG00000203709 TK1 ENSG00000279478 CD99P1 AARS2 AC009403.2 BAG4 ENSG00000279539 GFOD3P ENSG00000263958 LOC100419977 LINC02958 ENSG00000212978 RNU6-1306P GNG13 ENSG00000228350 MCOLN1 RBMS3 LOC101927377
RPL23AP12 DDX25 ENSG00000168746 KRT42P TMEM203 TRAF3IP2 PSAPL1 TRBJ2-5 C17orf67 AC068898.1 ANXA2 CYP26B1 GGNBP2 CPE ENSG00000270604 ENSG00000260641 IFNG-AS1 ENSG00000227262 MDM2 ZNF442 ZMYM6 LINC02236 GBF1 FAM221B SPDYE16
SIGLEC15 ENSG00000262294 FER1L4 AC027682.5 MYADM THY1 TUBGCP6 ENSG00000259242 GPD2 CLP1 LOC124900430 IGLCOR22-2 GNL3 AL137802.2 TRABD ENSG00000259370 LINC00173 AP001208.1 TRIM46 RNPC3 ZNF22-AS1 CCDC25 ENSG00000248621 FAM131B AHSA1
ENSG00000237669 GNB4 RBM8A ENSG00000253897 IL20RB IRX2 LEKR1 ENSG00000228624 AC012409.4 ATP5F1C IGLV3-21 RPL6 CKS2 ENSG00000256742 ENSG00000225234 AL157709.1 GSDMD AZIN2 AC004801.3 HAUS2 L3MBTL4 ENSG00000245112 ENSG00000223725 PRPF39 ZNF223
LINC02281 ENSG00000249973 AC021979.2 EIF2A ZFP57 IKBKG CD47 TRIP6 AC022498.1 WASH3P SLC22A6 SLC6A1 POLRMT ENSG00000268869 PIK3R2 RSU1 LOC100287808 SNX29 LOC100421173 FAM186B ZCWPW2 RN7SL513P STX5-DT MARCHF4 GOLT1A
RNU6-1327P LINC01818 CSPG4P13 MBNL2 PAX7 H1-10 TRIB2 MRPL38 ENSG00000267395 ENSG00000257345 YWHAZ ENSG00000279617 CKMT2-AS1 RFC2 ENSG00000249745 AC002401.1 NWD1 ENSG00000226229 SSNA1 AC004917.1 C2orf80 PRDM12 KRT73-AS1 AC022098.2 HSPG2
OSGIN1 RPL10A FBN3 TAF11 RNU7-35P ENSG00000224441 CFHR4 RARRES2P5 CFAP53 SNORA80B SCUBE1 ENSG00000267352 ZBTB3 ENPP7 MDN1 ENSG00000242147 P4HA2-AS1 AC009088.2 MRGBP CLDN2 REEP5 ENSG00000215023 SHC4 MIGA2 AL591686.1
PPARGC1B SIRT4 MROH5 FOXO1 SRBD1 ZNF250 ZNF322 ENSG00000220884 F12 EIF1AY PTPRF AC091564.2 LOC105376805 CAMKK2 DRG2 CCDC39-AS1 ENSG00000279613 RAB40C LINC00240 TIMM10B RPL35A TAF4B RELL1 PACSIN2 LINC02506
HES3 SNX14 ZNF500 LUC7L2 ASPA SHCBP1L IGHVII-60-1 AC019257.2 PAX9 PRR11 NHLRC4 MTERF2 SLC2A14 FBXO48 ENSG00000268804 RNMT BX322559.1 HLA-DQB1 LAMB2 ENSG00000228917 LRFN4 BRD3OS MIR3661 CEACAM19 ENSG00000269800
AL160291.1 DCAF5 BDNF-AS SLC22A7 NRSN1 TLR4 LINC01215 TIMP2 ENSG00000272865 ZNF441 ELP2 CYB561A3 TMEM74B ERCC6 AL353593.1 SRD5A3-AS1 FLT4 CMKLR1 LPCAT1 MIR548H2 HSPA4L PLA2G7 EID1 RARRES2 TMEM171
TMEM50B ENSG00000236963 STXBP6 LINC00486 ENSG00000261485 SLC71A3P MTATP6P26 LINC02724 AC016405.2 ROMO1 ARPIN CHMP4A AL357078.1 ZEB2 BCAS1 ENSG00000267188 ENSG00000258010 ZNF624 ENSG00000268266 PAPSS1 PROSER1 AC016876.3 KANSL1 RUFY2 PPP3R1
TMEM204 ENSG00000234688 TAF1D MIR6855 LINC02593 CDH15 AGAP1-IT1 ENSG00000228532 PLXDC1 ZNF526 KCNK13 CDK5R1 GPS2P2 IFT20 AC008572.1 ZNF143-AS1 TENM3 RBM20 ENSG00000273724 ZNF565 KLHL32 ZNF571 AL033381.2 DUT ITGB5
RNU6-1025P UFD1-AS1 LOC105370024 FEM1C ATG16L2 ENSG00000228872 FTH1P22 AC112721.2 GRM5P1 ZNF28 RAB4B AP000640.1 MST1 CCDC192 FUBP1 AC027031.1 ENSG00000253257 LINC00051 ASB9 AL121672.3 PRKY Z97198.1 HAUS4 GSG1L2 AL161756.1
ZNF236 DCTPP1 USP44 CERS4 KCNIP3 STX1A AC026765.2 HSP90AB1 PPP2R3C ENSG00000226445 MIR3180-5 EVX2 HMGCR ENSG00000259707 ENSG00000254829 ENSG00000232022 ENSG00000233797 ENSG00000273004 ZNF101 FHL1P1 STAT5A ENSG00000233871 LINC01093 FAM86B3P LRR1
SLC30A10 MTBP GNL1 ENSG00000273167 ENSG00000252200 VPS54 AC023078.1 OVCH1 DDRGK1 CCDC6 ENSG00000259699 F2R KIAA1210 MT1G GYPC MIR5197 KRT18P31 ENSG00000272367 NGRN CKLF-CMTM1 SLC2A4RG ENSG00000226543 FABP3 MANBA CCDC93
YWHAEP7 OGDHL MAP2K6 RNU4-83P TCEAL4 BLVRB NARS1 GDF5 TMEM250 TEAD1 RSPO3 MRPS15 AC116348.3 BAZ1A-AS1 LMF1-AS1 NOP35P1 ACVRL1 H4C12 ENSG00000265015 MELTF ENSG00000261559 HPDL FMO4 FLYWCH2 HOXD13
TXNDC12 RPS14 ENSG00000258090 SLC39A8 ATL1 HIC1 ACP5 ZNF691-DT NKX2-3 MIR6730 TSPYL2 NUDT7 PRMT2IP TCAF1 PRDM7 WRN ENSG00000233891 IL12RB2 AC092143.2 AL031705.1 MGA ENSG00000254699 HCN2 ATP1A3 ENSG00000279504
DNM1 AL583722.1 ENSG00000257048 AP2B1 SPRY2 GVINP1 RFX8 KBTBD4 REPS1 NPM2 LRRC40 LOC101928994 AC005180.1 LTK RWDD3-DT CARS2 C1orf50 ENSG00000228015 ENSG00000279065 KRTAP4-9 LRRC37A7P CENPV AC010198.1 IKBIP TOR4A
ZFAND6 ZNF274 TRAJ35 ENSG00000226441 FBXO43 CDR2L ANP32BP1 UTY CD69 ENSG00000255947 RNA5SP21 ENSG00000254240 ZBTB20-AS4 OBI1-AS1 AP000892.1 ENSG00000267980 EOLA1-DT YIPF4 AC105345.1 LINC01271 RNU6-1238P PLA2G3 ENSG00000260714 ENSG00000225640 PTH2R
ATP10D AL353651.1 ADRB1 HERC3 FAM117A LOC646804 NEDD8-MDP1 NDUFV1 CCNT2 TMEM80 CNNM3 ENSG00000274293 LOC101928596 RAMAC LRIG1 AC096649.1 IL6ST-DT BTBD16 UCKL1-AS1 DDX11L10 ENSG00000214807 CRISP1 CEP162 ENSG00000228750 GRK6
TICAM1 CHRM3-AS1 ENSG00000270541 GPRASP3 RFX2-AS1 SCIN AC233280.1 AL136307.1 LNPK ZNF232 PARD6G IMPG1 NDUFB11 KIF5C BMS1P4-AGAP5 TCERG1L MASP1 ACTR1B KCNC1 FBXL13 FZD3 AC027601.4 BCL7B AC055811.3 SLC22A3
CDC14B ARHGEF3 GZMM MIR1297 SDR42E1 GFM1 ADAM5 CEACAM4 HIF1AN ZNF776 MLLT10 RNU5E-4P USP30 RNU7-27P NHP2 SPG11 BIN1 DEFB131A FAM86DP ZNF189 ENSG00000271138 AL391262.1 GINS2 PPP4C LYPD1
ZNF286B IGFN1 SLC25A6 TRIM58 NDUFS6 APOE NCBP1 ATG13 BAG5 OVOL1-AS1 RNU6-925P LONP1 ADPRH TMEM267 CASS4 CCDC144A L1CAM-AS1 C11orf16 ARNT2 OVOS2P SMG7-AS1 IL16 GFRA2 LOC105378482 RPL27AP6
RNU6-1106P ENSG00000237655 MTG1 LINC00664 CDV3 MIR3131 ENSG00000260889 LRRC45 ENSG00000277553 TRIM47 ZFP30 ENSG00000250600 ADCK2 KCNA7 ENSG00000279799 WDR35 PTRH1 AC012307.1 FERMT2 KRT80 DDX11 VTI1B LINC03135 ENSG00000265460 MIR142HG
MLH1 HSD11B1 DDX3Y PRG4 AL139120.1 ZBTB35 TM2D2 RNVU1-28 CSRP2 SLC39A9 CPEB2-DT LTBP3 OMP DCAF7 ENSG00000230515 ENSG00000272662 TP53INP1 ENSG00000279306 MRPS34 LINC01567 PDE3B ZFP14 ELP1 MTF1 SYNE4
TPPP AC096920.1 P2RX2 RPS6KA1 AL355472.2 ENSG00000244627 UQCR11 TCL1B PSD3 KCNQ2 MIR31HG VMP1 MED12L ENSG00000256073 CH25H ENSG00000203321 ANKRD28 ENSG00000260051 P4HA3 ENSG00000242992 ENSG00000279143 CDK2AP2 LMNB1-DT ENSG00000225842 PPM1H
FZR1 ENSG00000260828 TRIM60 CDCA7 ZXDC SPACA9 TMEM145 ZNF22 ENSG00000183514 FLJ12825 PCBP3 MIR5093 PLSCR4 ENSG00000214439 RPL15 RPL31P29 ISYNA1P1 IFNGR1 ARMC1 PPIF SNORA53 CDC37 AL807757.2 GCM2 ZNF695
ENSG00000259409 RBX1 ENSG00000265031 DNAJC27-AS1 CCNG2P1 ARHGEF26 M1AP AL357127.1 HLA-K AL137856.1 SNHG25 DGKH AL450990.1 RHOH NBPF11 RN7SL657P TAB1 CR1 ATP8B1 SLC27A5 TMPRSS6 SNX13 ZNF517 CLDN23 AL162231.2
LOC124900457 ZNF2 BNC2 LINC02275 IL13RA1 KIF19 NUCLEOLIN NRM AC008026.3 COQ4 ABL1 FLT3 ENSG00000272057 C6 CIDEC MICU1 RNU1-30P CTNND2 ZNF395 RPS28 BHLHA15 LINC03057 HTR5A MRPL40 RN7SL359P
ENSG00000278077 ACAT1 OPHN1 PLGLB2 MPZ SHISA5 AC254629.1 ENSG00000223559 SLC30A6 NRDE2 SCHLAP1 RPS6KL1 MYBPC2 IDE TMTC2 AC091153.4 PHF23 CCNYL2 BTBD19 DCPH1 SNHG20 AC016831.1 MIR1282 KLF14 AL359710.1
SEMA4B DDX47 ZNF670 MIR1225 ENSG00000226652 MAP2K4 TGIF1 ENSG00000279114 RGS12 ENSG00000272086 CCPG1 PKP3 TTC14-DT ENSG00000237784 LY6H PAWRP1 GRIN2B PIGW AL354824.1 ZNRF1 IBTK PHYHIPL PAFAH1B2 RO60 Z97652.1
ENSG00000240935 AC018653.3 CCDC88B UTP18 CD99 WDR11 TRMT2B TPPP2 RPL7P3 NOP10 GABRP HDAC3 GPR55 ENSG00000267239 ENSG00000237923 LGI3 PARP8 ZNF785 NLGN3 CNTNAP5 PTGES2-DT NSD3 CLIC5 AGT CABYR
LINC03034 PLCD3 GDAP1 EVX1 MAP3K15 CEP164 ENSG00000268889 IFT46 AL110292.1 IQSEC1 LINC01920 DERL2 LOC112268270 PROB1 CFAP119 C5AR1 TG ENSG00000256950 TTI2 GK5 HEXIM2 ENSG00000254111 SNX22 EIF3M C1QTNF1-AS1
MAML3 CEP95 THSD4 HORMAD1 ARRDC2 PLIN2 HEATR6 RPS11 XPO6 KCNG1 AL162151.1 ENSG00000234927 UICLM ANKRD13C-DT NRIP1 ESAM LOC110467521 AC026191.1 IL17RB LIN52 EXD3 ARID3B GOT1-DT ITM2B FYB1
ENSG00000278987 KCNE3 POLR3B PPP1R14B ANKRD33B RNF169 CADM2 ENSG00000239941 ARF3 ZNF397 USP5 IFT140 CWC27 NAA50P2 DPPA5 ENSG00000235095 MEGF8 GCSH PELO UBE2I-AS1 ENSG00000227195 ENSG00000228481 CLDN10-AS1 PAXIP1 KRTAP1-1
HTR5BP FAM193A SIGLEC1 ENSG00000256943 TSSC2 IRS1 MRPL30 ENSG00000235084 LNCATV KMT2E ZBTB18 AC093627.7 ENSG00000250519 MYH3 ENSG00000279455 LEPROTL1 NDST1 MAF TUBGCP4 PTGIS KCNE5 ADGRL4 ARLNC1 AC010319.3 MT2A
AL683887.1 RPS6 RITA1 TRMT13 WDR26 AC097358.2 C6orf62 NOTCH2NLA ENSG00000255139 ENSG00000280302 COA5 CDT1 C11orf52 AL132857.1 ADAMTSL3 BCORL1 AC106782.5 FANCM SEC14L5 RPP25 ENSG00000164053 PARD6G-AS1 VPS9D1 ENSG00000261611 KRT18P58
AL109741.3 AL645608.7 CAMK4 AL353708.3 DEFA11P CHRNA10 ACAP3 LDLRAD1 ENSG00000255909 AC091153.2 CHRNA4 GTPBP8 SPATA6 WNT1 ENSG00000225329 AC104187.1 ANOS1 ENSG00000264575 LINC02288 ENSG00000226212 GSTM5 ENSG00000231703 EEF1B2 ENSG00000280537 SLC11A1
ZC3H7B ARMCX5-GPRASP2 AC098934.4 ATL3 POLR2L B4GALT6 WWC2 EPN2-AS1 ENSG00000256790 INPP4B RN7SL58P H3C1 FABP1 PADI6 AFAP1 ATG101 ATP5PO TREM1 TMEM53 USP11 CIP2A LRGUK ENSG00000263551 WAS MIB1
EPG5 CYP2T1P SLC1A3 LINC01606 MTHFS LINC01132 INTS2 AC127496.2 ENSG00000257512 SOCS4 ZBTB20 PDPK1 AC011468.5 ADM ENSG00000205534 LOC124900396 AC135178.2 ENSG00000279719 ENSG00000274775 KATNIP DSTN CYP26A1 DRC7 KRT16P6 C9orf47
AC067930.3 MED21 CAMKV LOC100421257 EXD1 VEPH1 RNU6-797P EEF1AKMT2 FAT1 CARNS1 ENSG00000263366 AC027307.3 ENSG00000234142 PAFAH2 CCR10 ERVMER34-1 THAP12P8 RNU6ATAC11P ENSG00000238279 UQCRQ NPHP4 ZIC1 ENSG00000265794 ENSG00000248693 TOB1-AS1
BOLA3-DT RAPGEF1 ENSG00000280035 TRIB3 AC008738.6 CD55 CCDC74B PDPN SDHAF4 CHML HTRA3 PSMG1 ENSG00000213770 ADAM2 FRG1FP AL356310.1 CDHR2 CYYR1 ENSG00000267676 EBI3 NT5C3A CPNE8 PFKFB2 SMIM29-AS1 LINC02076
TMA7 DMTF1 ZFAND1 CASK AQP3 ACBD3 SLC1A5 SLC6A13 BNIP3P1 AC004817.3 CSTPP1 AC112907.3 RAD23A MAGOHB ENSG00000224322 FCHO2 MGC16275 TOR1B TBPL2 GDF11 ENSG00000224861 COQ8B ALPI HEG1 ZC3H7A
CTC1 ENSG00000276958 BRIP1 TSPOAP1-AS1 PPIL6 PSMF1 ENSG00000254554 AC012531.1 INPP5K AL353801.3 OAZ3 HOOK3 CLIC6 ATXN2 BBS9 SEC14L2 ADGRG1 ACOX3 SPATA24 SLC31A1 VPS35 AC015819.1 ARAP3 MYOM1 LHX9
VNN2 DNMT3B ZDHHC13 ENSG00000281420 ENSG00000230122 RNLS NECAB2 ERICH6 MTND3P19 APBB3 ATP5F1A LIFR-AS1 CP AL365295.1 ABCA8 AL020996.1 ELP5 CEP250 ENSG00000233313 FASN ENSG00000259380 NDUFB5 CRB2 MT-TQ NARS2
U8 VRK3 EEF2KMT SCARNA13 FAM78A IAPP TMEM116 LINC02579 ABHD11 SAP30-DT ENSG00000253047 LOC100652967 DNAAF11 NUDT1 GPATCH4 RASGRF1 ENSG00000196605 KLHL4 ENSG00000265758 CDIPT GRPEL1 SPOCK3 FETUB ENSG00000251396 ENSG00000268751
RANBP3-DT SDF2 SET ENSG00000272693 DDX18 ENSG00000248590 L1CAM PABPC4 HINFP COCH ENSG00000267084 CLEC18B ZKSCAN3 RNU1-46P HSPE1P19 ATXN7L3B AC090415.2 TLCD3B AL136982.7 LOC100130602 IARS1 RPRD2 TMEM176B ENSG00000279988 CFB
ST6GALNAC6 LRRC72 AL360157.1 MCMDC2 TSNAX TEX10 LINC02751 ENSG00000265574 ENSG00000241146 PDE6B HNRNPA0 ALAS1 TEX54 ZKSCAN1 AC104985.1 SYTL5 ENSG00000229703 ENSG00000229388 PHC3 AC015802.4 CD44 AC004522.3 LOC391092 LINC02130 ENSG00000275919
B4GAT1-DT SPA17 NOSTRIN AC145285.6 DGAT2L6 RN7SL208P FAM199X TSNAX-DT TMEM91 WDR4 TEX14BP DNM1P47 KNL1 TLX3 FGFBP3 MTLN TNFRSF13C ENSG00000233246 AC084357.2 WIPF1-AS1 PIP4K2C MIR1208 RBM4 PIKFYVE ENSG00000260682
BSCL2 AL445237.1 LINC02418 SMARCAD1 LIPT2 ENSG00000255085 PIK3IP1 PRSS57 LINC01053 FAM120A ABHD13 RBM33 ASAP3 RPS2P8 ART3 PYHIN1 ENSG00000279048 PALM3 MIR6832 VPS37B PAEP MAFA RCOR3 SC5D DGAT2
B3GLCT OSBPL11 PLPP5 NOVA1-DT AC009831.1 DISC1 SIRT2 TEX26 ENSG00000278382 ATP5MF-PTCD1 AL356309.1 MIR4641 PLEKHH2 AC025283.2 MIR193B RNU4-34P VWA5B2 RRAGC AC005759.1 INTS5 MUC20 PURPL LINC00635 SSR3 TUBB8
RARS1 TMEFF1 ENSG00000132204 ENSG00000181097 ENSG00000253234 RNF121 BBS4 AC024884.2 UBALD1 SAMD5 EPM2AIP1 AC011700.1 RAD21L1 ENSG00000277611 FLJ38576 DPH5 TNFRSF11A TSSK2 LENG8-AS1 AC078850.2 GTF3A ACTG1P12 ZNF426-DT CXorf58 ANKRD42
MAX-AS1 P3H2 RGS5 TTC14 ENSG00000272180 DNAJC1 SEMA7A ZFX HCRTR1 MOSPD2 LOC124904553 CDKAL1 USP9X PPY LTN1 KIAA1217 TM9SF3 RND1 CAPN6 AC090589.3 ZMPSTE24 EPHA5 RPL23AP8 DALRD3 ENSG00000225979
BTG4 PBK AP001266.1 ZNF248 RTP5 NOXO1 HMGN5 ENSG00000279806 FSAF1 CERT1 LINC02304 DHX29 PPP1R12A-AS1 ENSG00000196656 SEPTIN7P1 C1QTNF9 NACAD AL121760.1 NDUFB6 ENSG00000274934 LMAN1L HOXC10 ZNF513 LOC730098 ENSG00000275589
ENSG00000283277 LANCL2 PICART1 ENSG00000271370 AC090260.1 ENSG00000249773 DDX39B-AS1 KC877392.1 EEF1A1 NIM1K ENSG00000196951 IGHJ1 IGLV9-49 ITPRIP ENSG00000232380 IFNGR2 ADCY7 TTC17 LRRC77P ENSG00000260036 HSPBP1 USP3 BOD1L1 UGT2A3 HNF4A-AS1
BMS1P1 ZNF121 TEX29 RMDN2 PRKG1 LIPE MEIOSIN ERV3-1 FREY1 AL592424.1 AC116021.1 AGA FOXI1 CD79A MAP1LC3B2 ENSG00000273291 ENSG00000266256 UNG ADAMTSL5 MGAT4A POLM PRDM14 AC097641.2 MEF2C-AS1 ABRAXAS2
ACTG1P23 ENSG00000231822 GPAT4 SOX17 PIK3C2A ENSG00000259155 CNTNAP2 BHMT2 GLTPD2 ENSG00000248993 ENSG00000244198 BRF2 ZNF706 MTFMT TRIM68 ADGRD1 SATB2-AS1 AC142472.1 PCSK5 SPC25 NOL8 TRAJ47 ENSG00000228259 CDC20 RASL11A
LINC03129 CT70 PKNOX2-DT CHST14 PPP1R7 ENSG00000250962 MIR4291 RN7SL838P LINC01234 RNU1-154P STAT4-AS1 ENSG00000231207 SLC25A6P1 PTTG1 SLC12A9-AS1 HACL1 DERL3 SPCS1 NFXL1 SCAT1 TSKU FMN1 SLC35C1 RUVBL1 GHITM
CACNG6 INTU EMC3 ENSG00000264300 PPP1R13L ENSG00000267278 FBLN1 ZNF44 GDF10 ALG1 PITPNM2 MYL7 ENSG00000259657 ENSG00000229032 CABP1-DT SSBP3 ZBTB5 PRELP CNOT1 LINC00881 PRSS33 TSPAN32 AL590666.3 KISS1 RNVU1-3
ARHGEF35 MRLN VWA5A SP7 PLXNB2 ENSG00000256407 PHC2 ENSG00000231294 POLH C2CD2 EN2 ZNF805 SLC8A3 VSIR POLR2J2-UPK3BL1 ENSG00000249819 CCDC9B AC132872.3 ENSG00000230289 PHLDB2 ATP5IF1 ENSG00000197182 LINC01499 RBM14 DZIP3
ADAT3 PPP2CB PAPLN ENSG00000227038 CZIB ENSG00000250622 ZNF630 ZBTB7A SERTAD3 MIR3150BHG TBC1D9B CACNA1I SNORD33 AL132712.1 SOX12 ADH1B ATP8B5P LINC02623 YLPM1 AC010335.1 AC091212.1 ZBTB25 NAT1 EMILIN1 LINC02037
ENSG00000283196 AC063962.1 ENSG00000213376 AP1M1 HRCT1 ZNF181 STOX2 ENSG00000261574 NNMT PXDNL ENSG00000214301 NR2F1-AS1 TMEM59 DSG1-AS1 FZD8 CDH16 CD58 SNAI3 ENSG00000273341 AL590714.1 HSPA12B RNF39 ENSG00000183308 ATP5MC3 HS1BP3-IT1
AC103702.1 AC020659.2 ARMCX3 SMIM30 SNORD42B MORF4L1 ENSG00000280734 KRTAP5-AS1 PIERCE2 WDR91 SCG5 KLHDC8A RNU6-563P MAN2B2 MROH6 LINC01353 AL162412.1 ENSG00000204422 TSR3 ENSG00000224086 CDH20 ENSG00000280312 AC233992.1 ENSG00000249881 ELOBP2
KCNJ4 TMX1 RSPO4 ENSG00000236420 GJD2 MIR3945HG PTK6 MCF2L2 ENSG00000197943 SPNS3 HOXB9 TMSB15B IGHG2 CD276 SNX33 B4GALT1 AC138466.1 FGFR1 AL390778.2 MIR3945 H2BC9 RALGPS1 CCDC13 FARP1 ENSG00000243993
ASPSCR1 POGZ MUC3A PFKFB3 IGSF1 AC006511.4 ENSG00000255121 ENSG00000215909 RPS8P7 ZBBX AC123595.2 TSPEAR-AS1 COA7 CLDND1 MLKL EBP ZBED11 ABHD5 LINC00163 AC091614.1 DNASE2 REL-DT CATIP ENSG00000279122 SAYSD1
ZNF551 ZNF558 MIR616 BANF2 LYVE1 POTEH RGS10 ENSG00000239445 ENSG00000251184 ADRA1D SAA2 AC008667.3 ENSG00000216331 ENSG00000260274 CTPS1 SZT2 ARHGAP6 CTNNA3 AVIL APOLTP RNU6-921P PIEZO2 BEND7 AL117348.1 PRODH2
AC074044.1 GLS2 GALR2 ENSG00000176998 CRIP2 ENSG00000231147 ENSG00000278861 PCDHGC3 PKP2 SLU7 RGS14 RNU6-180P CAPG GNRHR2 LAMB1 ZNF77 SLC25A45 EMC4 SNORD14C AC069120.1 CHCHD10 ENSG00000283269 POLR3G NXPH1 ENSG00000245694
ENSG00000257114 CCND3 ENSG00000229338 YARS1 SLC37A3 ENSG00000280571 CABP5 AL033528.2 IGLV2-11 ENSG00000255339 NIPAL3 AC124861.1 MIR6126 KATNA1 ZNF385A NXF1 ZNF273 PLPP1 PHF3 AC091182.2 SETBP1 TUBGCP5 ASAH2B TRDMT1 ALKBH5
MIR17HG CEP104 SYDE1 ENSG00000167774 ENSG00000251508 ENSG00000214132 LANCL3 LINC01198 ERCC1 PODXL RIMKLA AC007834.1 GNB2 CYP1A2 GPS2 YBX2 NAP1L4 AL031123.2 LOC101929756 LITATS1 RHBDF2 RRAGB AC012485.1 CKAP5 SUCLA2-AS1
SLX4 EPB41L4A PRSS16 AC008555.3 SIAH2 SLMAP NELFCD SLC7A8 SMARCA1 AC242426.2 ZDHHC16 PPP2R5C ENSG00000261882 JKAMP RNU6-8 CROT MIR4258 OXSM LOC124907880 DCDC2 EXOC8 SEC62 LMO3 SNORA55 MTA1-DT
ENSG00000213080 USP37 ENSG00000270419 H2BC21 ENSG00000231588 FGD1 CLEC2B AL356740.3 ZNF300 THAP7-AS1 RIOX1 HEATR3 ZNF723 ENSG00000249790 PGM5 ZNF433 ENSG00000226465 NCAPH EBF2 USP7-AS1 DND1 GCN1 VPS13A-AS1 ENSG00000244541 ENSG00000271680
AP000894.3 VCPIP1 LMF2 ENSG00000224311 ENSG00000279584 FAM222A ENSG00000261427 OR56A5 ENSG00000214646 ENSG00000253269 LINC01730 PSMD3 YJU2B ETNK1-DT SEPTIN7P6 PIP5K1A EIF4G1 AC112219.2 TMOD4 MUC12 MRPS30-DT KRABD5 GGTA1 ENSG00000233328 SLC6A11
ENSG00000223791 KIAA1755 AL136376.1 TGFBR1 LINC01210 MIR6795 ASPG MAGEA4-AS1 ENSG00000259171 NHLH1 FAAH AL354919.2 AC100832.2 GNA15-DT FAM174C BLTP2 ENSG00000235888 ENSG00000232445 ENSG00000281359 ENSG00000254733 THG1L ALDH1L2 AC138466.3 ATP5F1B CCNQ
MAPK8 BMS1P4 C2CD4A MOGAT3 ENSG00000259003 ENSG00000171570 ZMAT3 SIRT3 CTCF RN7SKP193 MIR6810 IFT54 AFM HESX1 CLTC PARVG ATXN2L ENSG00000250053 ENSG00000278966 SPPL2A SULF1 AC087392.5 PCAT7 SLC27A1 CDC73
DCAF15 MIR4664 DYNLT2B SLC22A4 AC090618.1 DYDC2 NDUFB8 LOC101928107 EXOC4 AL390786.1 IL12RB1 PQBP1 KMT2B LRIG3-DT CABLES1 NTRK3 C14orf132 ENSG00000241353 RAX2 ENSG00000258311 AGPS AC130343.2 CLSPN C20orf96 ENSG00000273571
TTC23-AS1 HCN1 ZNF611 SLC43A1 CCDC85C RNU6-485P GATA4 RHOA AC090791.1 LRATD2 FTL TRPM1 CPSF4 RENBP PLCG1 RNF139-DT XRN2 GANC LYSET TRIM9 KHSRPP1 SLC15A3 AC002398.2 C1QB GNLY
RNU7-60P ENSG00000260352 ENSG00000249746 RBP1 FPGT SP4 AC121757.1 GPR20 ENSG00000234494 IGHD4-17 TSPYL6 DYNLRB1 GLYATL1 MIR3180-4 SPAST PLK1 HSD17B12 AC134772.1 MYO7B AL158211.3 LOC100130548 ZHX2 EIF2D PDXP-DT STAMBPL1
ENSG00000223653 AC120498.10 MAP3K11 NRIP3-DT HOXC9 DOK4 TLR5 ENSG00000249319 PCGF3-AS2 FANCE KIRREL3 ALOX15 LTBP1 ZNF570 ENSG00000280554 AL031428.1 LOC100421259 SLC38A10 EIF5 ENSG00000228737 MYMX DEAF1 ATXN10 ABHD10 DCAF8
THYN1 LRRC8A LEMD2 RHBG MIR6877 FAM86B1 TGS1 AC068134.2 NOP14 SPAAR ENSG00000258380 ILRUN-AS1 FOCAD-AS1 ENSG00000272896 LOC105376060 SYNJ2BP-COX16 AP001160.2 GSN-AS1 CD2AP ENSG00000269473 MIR7973-1 LINC02762 RECK SLC26A8 PRKAB1
ENSG00000249661 ENSG00000253100 GNB3 MST1R AC138904.3 ENSG00000273961 NUP50 TRGV9 LEO1 DCP1B ENSG00000274864 PDSS2 AC004895.1 CATSPER2P1 SLC5A9 EBNA1BP2 MOS LINC01585 AC092117.1 SLC30A7 AL358176.4 ENSG00000213069 PRAM1 MRS2P1 ENSG00000279852
SPATA33 ENSG00000267497 TPM1 EFHD1 H2BC8 LOC102723566 DUSP6 GABRA5 RNF41 RHEBL1 MIR3189 ENSG00000204055 SLC39A7 NHSL1 RN7SKP9 SLC44A1 NCR2 ENSG00000272277 AC009097.2 MTHFD2L KCTD2 RPL7AP12 UBAP1 AC007405.3 ABI3
HSPE1-MOB4 FHIP1A-DT ZC3H12D SLC48A1 ENSG00000279009 DUSP18 ZNF587 ERLIN2 AC001226.1 LCP1 ENSG00000261423 FOCAD ENSG00000224466 TTC28 SOCS2 MIR3124 ENSG00000266820 EPCAM RAB5A TRO TFF1 AC009041.3 AC011450.1 STRADB AL445685.1
LINC01970 FAM53B-AS1 RALGDS LNX2 ENSG00000177173 KIFC2 FOXP2 SMYD5 DDIT4L SUPT3H LRRN2 PTPRVP PPP1R3F NCKAP1L ENSG00000230084 SHISA9 ENSG00000279430 ENSG00000272694 AC079766.1 RGS22 BMI1 DGAT2-DT RNA5SP442 GPC1-AS1 LINC02014
NOC3L BTG2-DT AL121970.1 BRINP1 UNC119B H2AC17 GNAO1 ENSG00000249421 MGAT4D RABGGTB ENSG00000255104 ENSG00000268364 GTF2A1 CACNA1G SYNDIG1 AC137932.3 AC005096.1 GBP4 AC106738.1 AC148477.4 ENSG00000225398 AL662844.4 ENSG00000236643 RAD18 SCHIP1
H2AC11 ENSG00000227706 APCDD1L-DT LILRA5 AC064836.3 TXNDC9 ACP3 GCNA MSH5-SAPCD1 AC074389.3 ENSG00000277782 PCDH17 COX4I1 BBS1 TRAPPC11 VTN SMARCA2 VMA12 AC109460.1 CAPN10 CCT6A LTB4R2 SHLD3 CELF2 ENSG00000236894
MIR665 CDC50A ENSG00000155070 ZFP69B TNIP2 SIGLEC7 DENND1B TUB AC013394.1 ENSG00000253968 TBC1D22A EPCIP-AS1 RN7SKP148 SEC13 ENSG00000226239 LINC00479 MADCAM1 GLMP RNA5SP492 KLK5 ANP32E ZNF211 SOCS5 ENSG00000271576 TREH
ENSG00000259747 HLTF SNCB LOC100128770 NUDT13 MIR4716 MRPL1 RASL11B PPARGC1A AC007656.2 C1orf35 PRSS30P AL121906.2 PMF1-BGLAP H2BC4 FOSB MFSD11 ENSG00000250159 EFCAB10 CDH8 PCCB ENSG00000242686 DAND5 ENSG00000227910 MARS2
FIBIN METTL26 SPSB4 ENSG00000229334 ENSG00000260526 SYP PRAME-AS ENSG00000223401 ENSG00000225850 RNU6-1044P PARD3B FBN1 ENSG00000282206 GDF15 TUBB2A ENSG00000234629 RPL17P39 WIPI1 IGFBP5 ARGLU1 BOC ENSG00000246250 ANXA2R-AS1 TRGVB RN7SL774P
AC134312.4 AL132711.1 DCTN2 AC127002.2 RN7SL665P MIR3147HG PTGS2 SLC51A ENSG00000225513 AC087500.2 PEX13 SPRY1 LINC01381 POU5F1 ACSM1 ZFP91P1 CXCR3 METTL14-DT PWWP2B ENSG00000249967 PDXK ENSG00000254854 BTK SREK1 SFPQ
PPP1R26 IQSEC2 BCL9L SLCO4C1 ALDH3B2 ERBIN IER3IP1 AC015917.2 USHBP1 TMEM97 ENSG00000265982 KBTBD11 FANK1-AS1 TBC1D8 EIF3B ACVR1 MT-RNR2 ADGRL3 ITGB4 ABCC10 SLC35G4 ZNF90 PLK4 LOC93429 VPS53
FOXN3-AS1 USH1C NCAPD3 ENSG00000254518 VKORC1L1 BPGM EFNA5 ENSG00000255369 CLDN18 DNAL1 ADAMTS18 HERC2P3 PARAIL CCND2-AS1 LRRIQ3 TMEM82 CD300C CTRL CSNK1A1 GTF2E1 ODF2L ENSG00000229186 DNMT3L TRAPPC4 ZBTB20-AS5
ENSG00000283189 DDX43 ENSG00000279588 CCDC174 RPLP0P7 ATP6V1B1-AS1 VDAC3 CD74 LOC105372435 AL354813.1 MTO1 AGGF1 AGTRAP ENSG00000275559 SECISBP2 ITGB3BP SERPIND1 RNA5SP530 SDK1-AS1 PICSAR AL449423.1 ZNF219 ADAMTS14 LOC124906194 PHTF1
RNA5SP416 ENSG00000230866 RNPS1 C14orf39 ADAM22 IKZF3 AC008592.2 DACT1 NOP2 CBLC ENSG00000254010 CARD11 ENSG00000253266 BUD13-DT TNS1 POM121L2 OTUB1 DHRS4 ENSG00000277673 ERP27 HLMR1 MTCO3P12 ZNF142 AC093484.4 ISLR2-AS1
AP006623.1 PTGS1 PLCL1 ENSG00000279744 FDPS NXPE3 ENSG00000233117 AL135999.3 FAM149DP IRF2BP1 UXT-AS1 CHST6 SLC38A6 RNF146 GLIPR1L2 DPYSL4 RPAP3 AC090948.2 LOC105375878 BACH2 HPS3 MUC12-AS1 BAZ1B FLJ42393 USP3-AS1
PSMB1 TDRD6 LOC124909376 TNFSF18 NXN LIN28A PCGF2 NPY6R ABCC12 EFHC2 AC090957.1 SCARNA17 LOC105377603 DBF4P2 AP001178.3 ARHGEF12 NDP-AS1 ENSG00000214900 DSCAM RNU6-930P MRTFB TM4SF1 MLF2 ENSG00000253341 CORO7
ENSG00000238221 ENSG00000255443 TUBA4B ENSG00000272269 AF131215.2 HNRNPUL1 MACF1 UGT1A1 NBR2 AMHR2 SPTBN5 RBL1 PCAT19 PROZ MYO19 TKTL2 GREB1L-DT SIKE1 RNY3 ENSG00000250031 FBXL6 TMEM42 SEMA4F ENSG00000253172 HSPA8
THOC3 SKAP2 ZNF618 ENSG00000271714 NIFK ENSG00000277986 MB21D2 GPR89P FOXB1 STIP1 ENSG00000231933 SNUPN TRAJ31 KRT12 RTCB PRSS56 RB1CC1 TIMM8A PKM ENSG00000259815 PELP1 TLCD3A THBD ENSG00000263862 CHURC1-FNTB
